# HIC2 (HIC ZBTB transcriptional repressor 2)

Organism: Homo sapiens
Source: ChEA3, ARCHS4 co-expression library
Content: the 300 genes whose expression follows the factor's most closely across public RNA-seq samples

Co-expressed genes (300):
ABCB10P4, IGF2BP1, PRAME, KCNH2, PI4KAP2, NUP214, CDC25A, ALDH1A2, HIRA, CDC45, HOXB9, RHOXF2, CRKL, CTCFL, SMARCC1, CPED1, OR51B4, UBAC1, SSX1, VARS1, MDC1, NLRP2, ADAMTS14, CHAF1A, GAGE1,
FAM178B, SLC6A8, RCC2, MYBL2, TICRR, OR51B5, SAGE1, HCFC1, ARID3A, KIF2C, NAA11, ORC1, PPIL2, PKLR, HBZ, ARMC7, RANBP1, CIZ1, PA2G4, DNMT1, CHD4, CDT1, LIN28B, CEP85, TRIM28,
NMU, GAGE2E, ILF3, HK1, VENTXP3, CBX2, RCC1, PRRC2A, IGF2BP3, GTSF1, VWDE, POLD1, FADS1, SSRP1, RHAG, SMARCA4, CCNA2, KPNB1, HBE1, POM121, PHF19, RCOR2, ABL1, KIFC1, ADAMTSL4,
PAICS, KDM1A, ARID3B, HMGA1, PABPN1, YDJC, RPL23AP47, NUP205, HNRNPA1, MEIOB, TCOF1, EXO1, PBX2, SSBP3, GATA1, UBR4, LARP1, CHML, HNRNPD, QPRT, FBXL19, IGDCC3, PI4KAP1, MAZ, NOC2L,
CECR2, SERBP1, KHDRBS1, CAD, BCOR, GEMIN5, SSX2, FAR2P4, UQCRH, HNRNPAB, LMNB2, JARID2, POLE, DAZAP1, NUP153, GSE1, PKN3, ATAD3A, NCAPH, TCF3, RAD54L, XPO5, NSD2, CDCA5, DHFR,
RPS10, DGCR8, GCN1, SPAG5, INCENP, GATAD2A, XKR3, CKAP5, UBE2L3, TUBB8B, KLRG2, ATAD3B, PKMYT1, MAGEB1, KHSRP, TRIM71, IGF2BP2, RPL11, CBS, BAG6, PYCR1, ZC3H18, TOMM20, GAGE2A, RAC3,
PARP1, NCAPG2, ISYNA1, HNRNPA3, RPL7A, SKP2, MDK, CDCA8, YBX1, TACC3, CCNE1, ANP32B, TNPO3, STK35, PIM1, BUB1, RUMY4, ZBTB39, PLK1, ATXN2L, TTLL12, HMMR, ACVR2B, TET1, RBPMS2,
SALL2, NT5DC2, POM121C, KEL, CT55, BOD1, SFPQ, MIDN, KMT5A, EEF2, ZAR1L, AURKA, TPTEP1, ESPL1, NLRP4, HNRNPL, ANKS6, DSCR8, BCORL1, ODC1, LIN28A, DDX21, TPX2, LMNB1, WDR5,
DPPA3, BUB1B, RPL22, XPO1, TUBBP5, SETD5, LARGE2, GART, DPPA3P2, MED15, ACTL8, RPL36A, CCNF, TUBB, DNMT3L, SNRPA, RUMY3, CHEK1, SPDYC, PROSER1, AK2, NLRP9, NASP, ALPG, NLRP7,
NLRP13, RPL9, RPS20P35, ZMYND8, MYH10, SP6, RPS23, RUMY2, RPL6, ZNF618, SIGLEC26P, KIF4A, MCM7, KPNA7, HASPIN, TUBB8P7, SEMA6A, ABCB10P3, FSCN1, TIMELESS, UFD1, MIS18A, RECQL4, CENPO, TEAD2,
SRM, PLCXD1, PLAGL2, MCM4, PRKDC, NPM3, BCL2L12, ARID1A, TUBB7P, RPS11, ARL6IP5, RPSA, FANCI, ZIC5, ZNF595, CARM1, AHCY, SAE1, LDB1, AFDN, TEAD4, WEE2, ZNF840P, SNRNP200, B2M,
MTOR, IGHVII-44-2, BAZ1B, SLC16A1, PABPC4, CHERP, SETD1A, KDM5C, CIB2, JPT2, ACIN1, SMC1A, CHCHD3, TRAP1, SRRM1, DOT1L, PFAS, SOX12, MAGEA12, SSX3, STIL, KSR1, DTL, RUMY1, AMOT
